PTPRC
Homo sapiens, Harmonizome dataset MSigDB Cancer Gene Co-expression Modules

protein tyrosine phosphatase, receptor type, C. The protein encoded by this gene is a member of the protein tyrosine phosphatase (PTP) family. PTPs are known to be signaling molecules that regulate a variety of cellular processes including cell growth, differentiation, mitosis, and oncogenic transformation. This PTP contains an extracellular domain, a single transmembrane segment and two tandem intracytoplasmic catalytic domains, and thus is classified as a receptor type PTP. This PTP has been shown to be an essential regulator of T- and B-cell antigen receptor signaling. It functions through either direct interaction with components of the antigen receptor complexes, or by activating various Src family kinases required for the antigen receptor signaling. This PTP also suppresses JAK kinases, and thus functions as a regulator of cytokine receptor signaling. Alternatively spliced transcripts variants of this gene, which encode distinct isoforms, have been reported. [provided by RefSeq, Jun 2012] (NCBI Entrez Gene Database, 5788)

Link: http://www.broadinstitute.org/gsea/msigdb/cards/GNF2_PTPRC
Set type: co-expressed gene
Association: gene-gene associations by co-expression of genes across collections of microarray samples
Measurement: gene expression by microarray or RNA-seq

Genes (68):
- ADAM8 (ADAM metallopeptidase domain 8)
- ADCY7 (adenylate cyclase 7)
- ADGRE5 (adhesion G protein-coupled receptor E5)
- ARHGAP4 (Rho GTPase activating protein 4)
- ARHGAP45 (Rho GTPase activating protein 45)
- BIN2 (bridging integrator 2)
- BTN3A3 (butyrophilin subfamily 3 member A3)
- C11orf21 (chromosome 11 open reading frame 21)
- CASP8 (caspase 8)
- CD48 (CD48 molecule)
- CD53 (CD53 molecule)
- CLEC2B (C-type lectin domain family 2 member B)
- CORO1A (coronin 1A)
- CYTH1 (cytohesin 1)
- CYTIP (cytohesin 1 interacting protein)
- DDX5 (DEAD-box helicase 5)
- FLI1 (Fli-1 proto-oncogene, ETS transcription factor)
- FMNL1 (formin like 1)
- FYB1 (FYN binding protein 1)
- GIMAP6 (GTPase, IMAP family member 6)
- GPR65 (G protein-coupled receptor 65)
- GRK6 (G protein-coupled receptor kinase 6)
- GSAP (gamma-secretase activating protein)
- HCLS1 (hematopoietic cell-specific Lyn substrate 1)
- HECA (HECA ribonucleoprotein granule regulator)
- HLA-A (major histocompatibility complex, class I, A)
- HLA-B (major histocompatibility complex, class I, B)
- HLA-C (major histocompatibility complex, class I, C)
- HLA-E (major histocompatibility complex, class I, E)
- HLA-F (major histocompatibility complex, class I, F)
- HLA-G (major histocompatibility complex, class I, G)
- ICAM3 (intercellular adhesion molecule 3)
- IL10RA (interleukin 10 receptor subunit alpha)
- ITGAL (integrin subunit alpha L)
- JAK1 (Janus kinase 1)
- KDM5A (lysine demethylase 5A)
- KLF2 (KLF transcription factor 2)
- LCP2 (lymphocyte cytosolic protein 2)
- LRCH4 (leucine rich repeats and calponin homology domain containing 4)
- MBNL1 (muscleblind like splicing regulator 1)
- MSL1 (MSL complex subunit 1)
- OSTF1 (osteoclast stimulating factor 1)
- PARP12 (poly(ADP-ribose) polymerase family member 12)
- PARP8 (poly(ADP-ribose) polymerase family member 8)
- PHF11 (PHD finger protein 11)
- PSTPIP1 (proline-serine-threonine phosphatase interacting protein 1)
- PTPN6 (protein tyrosine phosphatase non-receptor type 6)
- PTPRC (protein tyrosine phosphatase receptor type C)
- RAC2 (Rac family small GTPase 2)
- RAP1B (RAP1B, member of RAS oncogene family)
- RIN3 (Ras and Rab interactor 3)
- RIPOR2 (RHO family interacting cell polarization regulator 2)
- RNF44 (ring finger protein 44)
- SEMA4D (semaphorin 4D)
- SIPA1 (signal-induced proliferation-associated 1)
- SNRK (SNF related kinase)
- SNX6 (sorting nexin 6)
- STK10 (serine/threonine kinase 10)
- STK38 (serine/threonine kinase 38)
- TRAF3IP3 (TRAF3 interacting protein 3)
- TRIM22 (tripartite motif containing 22)
- TSC22D3 (TSC22 domain family member 3)
- TUT7 (terminal uridylyl transferase 7)
- TXNIP (thioredoxin interacting protein)
- VAV1 (vav guanine nucleotide exchange factor 1)
- WAS (WASP actin nucleation promoting factor)
- WIPF1 (WAS/WASL interacting protein family member 1)
- ZNF394 (zinc finger protein 394)
